Organism: Bos taurus
Source: Gene Ontology annotations
Aspect: molecular function
Evidence codes: IEA electronic annotation

Genes annotated directly (3):
- ACTB (actin beta): enables, IEA
- SLC31A2 (solute carrier family 31 member 2): enables, IEA
- SNCA (synuclein alpha): enables, IEA

Further genes annotated to more specific terms (108):
- KCNB2 (potassium voltage-gated channel subfamily B member 2)
- KCNMB2 (potassium calcium-activated channel subfamily M regulatory beta subunit 2)
- CSN2 (casein beta)
- TNNI3 (troponin I3, cardiac type)
- SCN4B (sodium voltage-gated channel beta subunit 4)
- FXYD4
- PRKG1 (protein kinase cGMP-dependent 1)
- SNF8 (SNF8 subunit of ESCRT-II)
- FXYD6
- PHPT1 (phosphohistidine phosphatase 1)
- STAC3 (SH3 and cysteine rich domain 3)
- KCNB1 (potassium voltage-gated channel subfamily B member 1)
- KCNG3 (potassium voltage-gated channel modifier subfamily G member 3)
- KCNMB4 (potassium calcium-activated channel subfamily M regulatory beta subunit 4)
- A0AAF6ZA83
- CACNG8 (calcium voltage-gated channel auxiliary subunit gamma 8)
- CACNG6 (calcium voltage-gated channel auxiliary subunit gamma 6)
- NEDD4L (NEDD4 like E3 ubiquitin protein ligase)
- STIMATE (STIM activating enhancer)
- A0AAA9TJD5
- PRKCB (protein kinase C beta)
- WNK3 (WNK lysine deficient protein kinase 3)
- CACHD1 (cache domain containing 1)
- A0AAA9S9T4
- SCN3B (sodium voltage-gated channel beta subunit 3)
- STOML3 (stomatin like 3)
- STAC (SH3 and cysteine rich domain)
- WNK4 (WNK lysine deficient protein kinase 4)
- LYNX1 (Ly6/neurotoxin 1)
- KCNG4 (potassium voltage-gated channel modifier subfamily G member 4)
- CHRNA7 (cholinergic receptor, nicotinic, alpha 7)
- CACNG3 (calcium voltage-gated channel auxiliary subunit gamma 3)
- AKT1 (AKT serine/threonine kinase 1)
- NHERF1 (NHERF family PDZ scaffold protein 1)
- TMEM168 (transmembrane protein 168)
- CACNB3 (calcium voltage-gated channel auxiliary subunit beta 3)
- CLCN2 (chloride voltage-gated channel 2)
- ATP1B3 (ATPase Na+/K+ transporting subunit beta 3)
- KCNV1 (potassium voltage-gated channel modifier subfamily V member 1)
- TMC7 (transmembrane channel like 7)
- RANGRF (RAN guanine nucleotide release factor)
- YWHAH (tyrosine 3-monooxygenase/tryptophan 5-monooxygenase activation protein eta)
- GRM7 (glutamate metabotropic receptor 7)
- FXYD2
- PLN (phospholamban)
- STIM1 (stromal interaction molecule 1)
- RRAD
- ADRB2 (adrenoceptor beta 2)
- GPLD1 (glycosylphosphatidylinositol specific phospholipase D1)
- CACNG1 (calcium voltage-gated channel auxiliary subunit gamma 1)
- LRRC55 (leucine rich repeat containing 55)
- ACTN2 (actinin alpha 2)
- FXYD7
- CFTR
- OXSR1 (oxidative stress responsive kinase 1)
- SNTA1 (syntrophin alpha 1)
- SMDT1 (single-pass membrane protein with aspartate rich tail 1)
- KCNMB1 (potassium calcium-activated channel subfamily M regulatory beta subunit 1)
- CABP2 (calcium binding protein 2)
- CAV3 (caveolin 3)
- FGF14 (fibroblast growth factor 14)
- AKAP9 (A-kinase anchoring protein 9)
- DPP6 (dipeptidyl peptidase like 6)
- SCN2B (sodium voltage-gated channel beta subunit 2)
- COMMD1 (copper metabolism domain containing 1)
- KCNIP3 (potassium voltage-gated channel interacting protein 3)
- SLC30A1 (solute carrier family 30 member 1)
- KCNIP4 (potassium voltage-gated channel interacting protein 4)
- CACNG4 (calcium voltage-gated channel auxiliary subunit gamma 4)
- KCNS2 (potassium voltage-gated channel modifier subfamily S member 2)
- LRRC38 (leucine rich repeat containing 38)
- STIM2 (stromal interaction molecule 2)
- TMPRSS3 (transmembrane serine protease 3)
- CACNG7 (calcium voltage-gated channel auxiliary subunit gamma 7)
- STING1 (stimulator of interferon response cGAMP interactor 1)
- ARFGAP2 (ADP ribosylation factor GTPase activating protein 2)
- NALF1 (NALCN channel auxiliary factor 1)
- NEDD4 (NEDD4 E3 ubiquitin protein ligase)
- LAMP1 (lysosomal associated membrane protein 1)
- SUMO1 (small ubiquitin like modifier 1)
- FXYD5
- KCNAB1 (potassium voltage-gated channel subfamily A regulatory beta subunit 1)
- KCNG1 (potassium voltage-gated channel modifier subfamily G member 1)
- KCNS1 (potassium voltage-gated channel modifier subfamily S member 1)
- P00974
- FXYD1
- NALF2 (NALCN channel auxiliary factor 2)
- MCUB (mitochondrial calcium uniporter dominant negative subunit beta)
- SCN1B (sodium voltage-gated channel beta subunit 1)
- KCNV2 (potassium voltage-gated channel modifier subfamily V member 2)
- SGK3 (serum/glucocorticoid regulated kinase family member 3)
- PACSIN3 (protein kinase C and casein kinase substrate in neurons 3)
- FXYD3
- CALM2 (calmodulin 2)
- LOC783879 (glutathione S-transferase mu 1)
- UNC93A (unc-93 homolog A)
- CACNG5 (calcium voltage-gated channel auxiliary subunit gamma 5)
- FKBP1B (FKBP prolyl isomerase 1B)
- FGF13 (fibroblast growth factor 13)
- KCNAB2 (potassium voltage-gated channel subfamily A regulatory beta subunit 2)
- CABP4 (calcium binding protein 4)
- FHL1 (four and a half LIM domains 1)
- CABP1 (calcium binding protein 1)
- LRRC26 (leucine rich repeat containing 26)
- CLTRN
- FKBP1A (FKBP prolyl isomerase 1A)
- CABP5 (calcium binding protein 5)
- GRM2 (glutamate metabotropic receptor 2)

GO term: transporter regulator activity
Binds to and modulates the activity of a transporter.
Identifier: GO:0141108
Parent terms: is a molecular function regulator activity
Child terms with annotated genes: channel regulator activity (104); transporter activator activity (15); transporter inhibitor activity (24)
